Relations of Homo sapiens PPCS in MSigDB transcription factor motif sets, through Pathway Commons

PPCS has its expression controlled by ARNT; GATA1; MAX; MYC; RXRA; SREBF1.